Organism: Homo sapiens
Source: GenCC gene-disease validity submissions

Genes (1):
- TANC2 (tetratricopeptide repeat, ankyrin repeat and coiled-coil containing 2): moderate (autosomal dominant, Ambry Genetics); definitive (autosomal dominant, ClinGen) PMID:30021165 PMID:31616000; strong (autosomal dominant, Illumina) PMID:21068316 PMID:30021165; strong (autosomal dominant, Labcorp Genetics (formerly Invitae)) PMID:23033978 PMID:24463507; 2 more

Disease: intellectual developmental disorder with autistic features and language delay, with or without seizures
Identifier: MONDO:0030051
